Organism: Homo sapiens
Source: Harmonizome dataset HuBMAP ASCT+B Augmented with RNA-seq Coexpression
Set type: cell type
Association: gene-cell type associations from curated genetic association studies
Measurement: association by various assays and literature curation

Genes (10):
CD300LF, FCER1G, ITGAX, LILRB2, LYZ, MNDA, MPEG1, MYO1F, SIGLEC9, TYROBP

Gene set: Fallopian tube_CT1_dendritic cell
